Organism: Xenopus laevis
Source: Xenbase phenotype annotations

Genes whose perturbation gives this phenotype (15):
- smad6.L (SMAD family member 6 L homeolog): mRNA injection PMID:35372345
- wnt3a.L (Wnt family member 3A L homeolog): mRNA injection PMID:34096568
- ldb1.L (LIM domain binding 1 L homeolog): mRNA injection PMID:25005894
- bmpr1a.S (bone morphogenetic protein receptor type 1A S homeolog): mRNA injection PMID:35372345
- nodal1.S (nodal homolog 1 S homeolog): mRNA injection PMID:38968117
- gsc.L (goosecoid homeobox L homeolog): mRNA injection PMID:25005894
- otx2.L (orthodenticle homeobox 2 L homeolog): mRNA injection PMID:25005894
- nodal1.L (nodal homolog 1 L homeolog): mRNA injection PMID:38968117
- wnt8a.L (Wnt family member 8A L homeolog): mRNA injection PMID:35372345; mRNA injection PMID:36292931
- ssbp3.L (single stranded DNA binding protein 3 L homeolog): mRNA injection PMID:25005894
- lhx1.L (LIM homeobox 1 L homeolog): mRNA injection PMID:25005894
- hwa.L (huluwa L homeolog): mRNA injection PMID:37983969; mRNA injection PMID:38968117
- wnt8a.S (Wnt family member 8A S homeolog): mRNA injection PMID:36292931
- bmpr1a.L (bone morphogenetic protein receptor type 1A L homeolog): mRNA injection PMID:35372345
- wnt3a.S (Wnt family member 3A S homeolog): mRNA injection PMID:34096568

Phenotype: duplicated main body axis
Any abnormal duplication of the main body axis.
Identifier: XPO:0141924
Synonyms: abnormal duplication of main body axis; abnormally duplicated main body axis
